post-transcriptional tethering of RNA polymerase II gene DNA at nuclear periphery
Drosophila melanogaster, Gene Ontology annotations

The chromosome organization process in which the DNA sequence containing a gene transcribed by RNA polymerase II is maintained in a specific location at the nuclear periphery even after transcription has been repressed.

Identifier: GO:0000973
Synonyms: posttranscriptional tethering of RNA polymerase II gene DNA at nuclear periphery
Parent terms: is a transcription-dependent tethering of RNA polymerase II gene DNA at nuclear periphery
Aspect: biological process
Evidence codes: IBA biological aspect of ancestor

Genes annotated directly: involved in, IBA (5):
PCID2, CG43711, Nup160, Nup107, Nup98-96
